Organism: Rattus norvegicus
Source: Gene Ontology annotations
Aspect: molecular function
Evidence codes: IDA direct assay; IEA electronic annotation; ISO sequence orthology

Genes annotated directly (1):
- Mttp: enables, IDA PMID:15897609; IDA PMID:16478722; IEA; ISO

GO term: triglyceride transfer activity
Directly binding to a triglyceride and delivering it either to an acceptor molecule or to a specific location.
Identifier: GO:0140344
Synonyms: triglyceride carrier activity
Parent terms: is a lipid transfer activity
